mmu-miR-202-3p
Mus musculus, DIANA-TarBase v9

Targets supported by Western Blot (4):
- Foxp2 (forkhead box P2)
- Acvr2a (activin receptor IIA)
- Gad1 (glutamate decarboxylase 1)
- Pou2f1 (POU domain, class 2, transcription factor 1)
